Organism: Homo sapiens
Source: miEAA, GO Annotations indirect mature

microRNAs (54):
- hsa-miR-6867-5p
- hsa-miR-7-5p
- hsa-miR-208a-5p
- hsa-miR-93-3p
- hsa-miR-124-3p
- hsa-miR-3977
- hsa-miR-4711-3p
- hsa-miR-766-3p
- hsa-miR-664b-3p
- hsa-miR-8068
- hsa-miR-16-5p
- hsa-miR-613
- hsa-miR-30c-5p
- hsa-miR-1250-3p
- hsa-miR-4306
- hsa-miR-587
- hsa-miR-579-3p
- hsa-miR-423-3p
- hsa-miR-4307
- hsa-miR-877-3p
- hsa-miR-30d-5p
- hsa-miR-379-3p
- hsa-miR-8082
- hsa-miR-208b-5p
- hsa-miR-380-3p
- hsa-miR-632
- hsa-miR-6505-5p
- hsa-miR-3134
- hsa-miR-5010-3p
- hsa-miR-4288
- hsa-miR-147a
- hsa-miR-153-5p
- hsa-miR-206
- hsa-miR-346
- hsa-miR-4756-3p
- hsa-miR-185-5p
- hsa-miR-574-5p
- hsa-miR-4495
- hsa-miR-6818-5p
- hsa-miR-4534
- hsa-miR-4263
- hsa-miR-296-5p
- hsa-miR-30a-5p
- hsa-miR-4644
- hsa-miR-411-3p
- hsa-miR-30b-5p
- hsa-miR-5579-3p
- hsa-miR-5696
- hsa-miR-193b-3p
- hsa-miR-30e-5p
- hsa-miR-186-5p
- hsa-miR-576-5p
- hsa-miR-1-3p
- hsa-miR-5192

microRNA set: apoptotic process involved in morphogenesis (GO:0060561)
